Organism: Gallus gallus
Source: Gene Ontology annotations
Aspect: molecular function
Evidence codes: IBA biological aspect of ancestor

Genes annotated directly (2):
- CRHR1: enables, IBA
- CRHR2: enables, IBA

GO term: corticotropin-releasing hormone receptor activity
Combining with corticotropin-releasing hormone and transmitting the signal to initiate a change in cell activity.
Identifier: GO:0043404
Synonyms: adrenocorticotropin-releasing hormone receptor activity; corticotropin-releasing factor receptor activity; CRF receptor activity; CRH receptor activity
Parent terms: is a signaling receptor activity
